Organism: Homo sapiens
Source: Rat Genome Database disease ontology annotations
Evidence codes: IAGP association of genotype and phenotype

Genes annotated directly (4):
- KCNQ2 (potassium voltage-gated channel subfamily Q member 2): IAGP from ClinVar; IAGP from OMIM; IAGP from ClinVar PMID:10323247; 41 more
- ATP1A3 (ATPase Na+/K+ transporting subunit alpha 3): IAGP from ClinVar
- SCN2A (sodium voltage-gated channel alpha subunit 2): IAGP from ClinVar
- NEXMIF (neurite extension and migration factor): IAGP from ClinVar PMID:23615299

Disease: Benign Familial Neonatal Seizures, 1
Identifier: DOID:9000419
Synonyms: BFNS1; SEIZURES, BENIGN FAMILIAL NEONATAL, 1
Parent terms: is a benign familial neonatal epilepsy; is a Myokymia; is a Benign Neonatal Epilepsy, 1
